# regeneration epithelium

Organism: Danio rerio
Source: Alliance of Genome Resources curated wild-type expression
Aspect: zebrafish anatomy

Epithelium of the regenerating fin that is formed as part of the healing process.

Genes expressed here (2):
- dlx5a (distal-less homeobox 5a): (Larval:Protruding-mouth, RNA in situ) PMID:17848559
- dpt (dermatopontin): (Adult, RNA in situ) PMID:23266816

Identifier: ZFA:0001389
Synonyms: epidermal cap; wound epidermis; wound epithelium
Parent terms: is a epithelium; part of regenerating fin
